ISOC2 (Homo sapiens): relations recorded in curated interaction databases

ISOC2 interacts with AAR2 (BioGRID) [PMID 28515276]; ACAA2 (BioGRID) [PMID 31536960]; AK3 (BioGRID) [PMID 31536960]; ALAD (IntAct/BioGRID) [PMID 28514442, 33961781]; ANLN (BioGRID) [PMID 31586073]; APIP (IntAct/BioGRID) [PMID 28514442, 33961781]; APP (BioGRID) [PMID 21832049]; ASXL1 (BioGRID) [PMID 36180891]; ASXL3 (BioGRID) [PMID 36180891]; BAG1 (BioGRID) [PMID 34428256]; BAG5 (BioGRID) [PMID 32850835]; BHLHA15 (BioGRID) [PMID 33961781]; CALML3 (BioGRID) [PMID 21516116]; CCDC102A (IntAct/BioGRID) [PMID 28514442, 33961781]; CCNF (BioGRID) [PMID 36114006]; CDKN2A (BioGRID) [PMID 17658461]; CFL1 (BioGRID) [PMID 31536960]; CLDN3 (BioGRID) [PMID 33961781]; COA6 (BioGRID) [PMID 31536960]; DDX39A (BioGRID) [PMID 32393512]; DNLZ (IntAct/BioGRID) [PMID 28514442, 33961781]; DSTN (BioGRID) [PMID 31536960]; EFTUD2 (BioGRID) [PMID 28515276]; ELP3 (IntAct/BioGRID) [PMID 28514442, 33961781]; ENO1 (BioGRID) [PMID 22658674].
ISOC2 interacts with FAHD1 (BioGRID) [PMID 31536960]; FAHD2A (BioGRID) [PMID 31536960]; FH (BioGRID) [PMID 26344197]; GTPBP1 (IntAct/BioGRID) [PMID 28514442, 33961781]; HBS1L (IntAct/BioGRID) [PMID 28514442, 33961781]; HNF4A (BIND) [PMID 14988562]; HSCB (IntAct/BioGRID) [PMID 28380382]; IDH2 (BioGRID) [PMID 31536960]; IFT172 (IntAct/BioGRID) [PMID 28514442]; IL12RB1 (IntAct/BioGRID) [PMID 26186194, 28514442]; INPP5A (IntAct/BioGRID) [PMID 28514442, 33961781]; LGALS3 (BioGRID) [PMID 31536960]; LGALS9 (BioGRID) [PMID 31995728]; LSM8 (BIND/IntAct/BioGRID/HPRD) [PMID 15231747]; MCM2 (BioGRID) [PMID 25963833]; MOV10 (BioGRID) [PMID 22658674]; MPP2 (IntAct/BioGRID) [PMID 28514442, 33961781]; MRAP2 (BioGRID) [PMID 33961781]; MSRB2 (BioGRID) [PMID 31536960]; NIT1 (IntAct/BioGRID) [PMID 28514442, 33961781]; NME4 (BioGRID) [PMID 27499296]; NXF1 (BioGRID) [PMID 22658674]; PARK7 (BioGRID) [PMID 31536960]; PDK2 (IntAct/HPRD) [PMID 16169070]; PIH1D1 (BioGRID) [PMID 28515276].
ISOC2 interacts with PKM (BioGRID) [PMID 31536960]; PLEKHA4 (BioGRID) [PMID 31091453]; PPIA (BioGRID) [PMID 31536960]; PUSL1 (IntAct/BioGRID) [PMID 28514442, 33961781]; RAB6B (BioGRID) [PMID 33961781]; RECQL4 (BioGRID) [PMID 29229926]; SELENOO (IntAct/BioGRID) [PMID 28514442, 33961781]; SOD2 (BioGRID) [PMID 31536960]; TGFBRAP1 (IntAct/BioGRID) [PMID 28514442, 33961781]; TMEM184A (BioGRID) [PMID 33961781]; TRIM67 (BioGRID) [PMID 36215168]; TST (BioGRID) [PMID 31536960]; UPK1A (BioGRID) [PMID 33961781]; VASH1 (BioGRID) [PMID 33961781]; VPS11 (IntAct/BioGRID) [PMID 28514442, 33961781]; ZRANB1 (BioGRID) [PMID 35944360].